retinal ganglion cell axon guidance
Danio rerio, Gene Ontology annotations

The process in which the migration of an axon growth cone of a retinal ganglion cell (RGC) is directed to its target in the brain in response to a combination of attractive and repulsive cues.

Identifier: GO:0031290
Synonyms: retinal ganglion cell axon pathfinding
Parent terms: is a axon guidance
Aspect: biological process
Evidence codes: IGI genetic interaction; IMP mutant phenotype

Genes annotated directly (22):
- adcy1b (adenylate cyclase 1b): acts upstream of or within, IGI with ZFIN:ZDB-MRPHLNO-100622-1, ZFIN:ZDB-MRPHLNO-100622-2, ZFIN:ZDB-MRPHLNO-100805-5, ZFIN:ZDB-MRPHLNO-100805-6 PMID:20505109
- ahi1 (Abelson helper integration site 1): acts upstream of or within, IMP PMID:30949029
- alcamb (activated leukocyte cell adhesion molecule b): acts upstream of or within, IMP PMID:19107846
- apc (APC regulator of WNT signaling pathway): acts upstream of or within, IMP PMID:19292673
- cdh11 (cadherin 11, type 2, OB-cadherin (osteoblast)): acts upstream of or within, IMP PMID:22247003
- col4a5 (collagen type IV alpha 5 chain): acts upstream of or within, IMP PMID:17982451
- cpsf1 (cleavage and polyadenylation specific factor 1): acts upstream of or within, IMP PMID:30689892
- disp1 (dispatched RND transporter family member 1): acts upstream of or within, IMP PMID:9007260
- dzip1 (DAZ interacting zinc finger protein 1): acts upstream of or within, IMP PMID:9007260
- ext2 (exostosin glycosyltransferase 2): acts upstream of or within, IMP PMID:9007260
- extl3 (exostosin like glycosyltransferase 3): acts upstream of or within, IMP PMID:9007260
- fgf19 (fibroblast growth factor 19): acts upstream of or within, IMP PMID:18089288
- gdf6a (growth differentiation factor 6a): acts upstream of or within, IMP PMID:19164594
- gli1 (GLI family zinc finger 1): acts upstream of or within, IMP PMID:9007260
- lamc1 (laminin subunit gamma 1): acts upstream of or within, IMP PMID:9007260
- lhx2b (LIM homeobox 2b): acts upstream of or within, IMP PMID:16436624; IMP PMID:9007260
- ptch2 (patched 2): acts upstream of or within, IMP PMID:9007260
- rbpms2a (RNA binding protein, mRNA processing factor 2a): acts upstream of or within, IGI with nrp1a, rbpms2b PMID:27974617
- sema3d (sema domain, immunoglobulin domain (Ig), short basic domain, secreted, (semaphorin) 3D): acts upstream of or within, IMP PMID:14724229; IMP PMID:16467361
- slbp (stem-loop histone mRNA binding protein): acts upstream of or within, IMP PMID:25106852
- smo (smoothened, frizzled class receptor): acts upstream of or within, IMP PMID:20806318
- top2b (DNA topoisomerase II beta): acts upstream of or within, IMP PMID:21610027
